Phenotype: resistance to chemicals: increased (radicicol)
Species: Saccharomyces cerevisiae S288C
Database: Saccharomyces Genome Database phenotype annotations
Parent terms: is a resistance to chemicals: increased

Genes whose perturbation gives this phenotype (5):
- PHO84 (phosphate transporter PHO84): overexpression, systematic mutation set, abrogates toxicity PMID:27693355
- PDR3 (drug-responsive transcription factor PDR3): overexpression, systematic mutation set, abrogates toxicity PMID:27693355
- MET32 (Met32p): overexpression, systematic mutation set, abrogates toxicity PMID:27693355
- PTH2 (aminoacyl-tRNA hydrolase): overexpression, systematic mutation set, abrogates toxicity PMID:27693355
- AZF1 (Azf1p): overexpression, classical genetics, increased resistance to radicicol in cells that had experienced previous overexpression PMID:34019539; overexpression, classical genetics, increased resistance to radicicol in cells had experienced previous overexpression of azf1-ΔN PMID:34019539
